Organism: Homo sapiens
Source: Enrichr library Rummagene signatures
Set type: gene sets mined from supplementary tables of open-access papers
Resource: https://rummagene.com/

Labelled up (177):
ACSL4, ANLN, ARFGEF3, ASNS, ASPM, AURKA, AURKB, B3GALNT1, BIRC5, BUB1, BUB1B, BYSL, CA12, CAMKMT, CAP2, CCDC138, CCL20, CCNA2, CCNB1, CCNB2, CD24, CDC20, CDC25A, CDC6, CDCA3,
CDCA5, CDCA7, CDCA8, CDK1, CDKN2A, CDKN3, CDT1, CENPE, CENPF, CENPK, CENPM, CENPO, CHEK1, CKAP2, CKS2, COCH, COL11A1, CTHRC1, CTNND2, DBN1, DEPDC1, DEPDC1B, DLGAP5, DTL, DTNA,
E2F8, ECT2, EPPK1, ESM1, FANCD2, FANCI, FEN1, FLVCR1, FOXM1, GAL3ST1, GDF11, GINS1, GIT2, GMNN, GNAL, GNG4, GPC3, GPSM2, GTSE1, HELLS, HJURP, HMGA2, HMMR, HS6ST2, IGDCC4,
IGF2BP2, IGF2BP3, IQGAP3, ISX, ITGA2, KIF11, KIF15, KIF18A, KIF18B, KIF20A, KIF23, KIF4A, KIF4B, KIFC1, LAPTM4B, LMNB2, LRRC69, MAD2L1, MATR3, MCM10, MCM4, MCM6, MDK, MELK, MEP1A,
MKI67, MMP11, MMP12, MTBP, MYBL2, NANOS1, NCAPG, NCAPH, NDC80, NEK2, NETO2, NRXN3, NSD2, NSUN7, NT5DC2, NUF2, OIP5, OSR2, P3H4, PARPBP, PBK, PCLAF, PEG10, PGAP4, PHF19,
PIMREG, PLEKHB2, PLEKHG2, POLQ, POU2AF3, PRC1, PRR11, PTTG1, PTTG2, PTTG3P, RACGAP1, RAD51AP1, RBM24, RECQL4, RMI2, ROBO1, RRM2, RRP12, SACK1D, SBSN, SKA1, SLC6A8, SNX5, SOAT2, SOX4,
SPC24, SPC25, SPINK1, SQLE, SSUH2, SULT1C2, TACC3, TAFA4, TIAM2, TK1, TOP2A, TPX2, TREM2, TRIM71, TRIP13, TROAP, TTK, TUBB2B, TYMS, UBE2C, UBE2S, UBE2T, UHRF1, UPK3A, UTP23,
ZIC2, ZNF880

Gene set: PMC9186757-aging-14-204093-s002.xlsx-GSE84402 UP-up-regulated Genes In GSE84402
Study: PMC9186757, GSE84402
